GO term: protein-containing complex
Species: Arabidopsis thaliana
Database: Gene Ontology annotations
Description: A stable assembly of two or more macromolecules, i.e. proteins, nucleic acids, carbohydrates or lipids, in which at least one component is a protein and the constituent parts function together.
Identifier: GO:0032991
Synonyms: macromolecular complex; macromolecule complex; protein containing complex
Parent terms: is a cellular_component
Child terms with annotated genes: HIR complex (1); condensin complex (10); origin recognition complex (7); gamma-tubulin complex (9); outer kinetochore (10); Prp19 complex (17); DNA replication factor C complex (10); transcription regulator complex (174); proteasome regulatory particle (34); eukaryotic translation initiation factor 2 complex (9); eukaryotic translation initiation factor 3 complex (22); eukaryotic translation elongation factor 1 complex (4); nascent polypeptide-associated complex (7); microtubule associated complex (67); Arp2/3 protein complex (10); cohesin complex (8); F-actin capping protein complex (2); proteasome regulatory particle, base subcomplex (18); proteasome regulatory particle, lid subcomplex (16); prefoldin complex (7); myosin complex (19); methionyl glutamyl tRNA synthetase complex (1); translation release factor complex (4); proteasome core complex, beta-subunit complex (11); proteasome accessory complex (34); light-harvesting complex (8); nucleocytoplasmic transport complex (10); SCAR complex (8); Ndc80 complex (4); filamentous actin (1); mismatch repair complex (5); piccolo histone acetyltransferase complex (2); protein-DNA complex (100); DNA recombinase mediator complex (5); CAF-1 complex (2); Seh1-associated complex (1); ESCRT complex (26); MCM complex (9); signaling receptor complex (2); RAVE complex (1); tubulin complex (13); Ski complex (2); ASAP complex (1); TOC-TIC supercomplex I (3); protein phosphatase inhibitor complex (4); ER membrane insertion complex (3); Shu complex (1); R2TP complex (2); protein complex involved in cell adhesion (1); membrane protein complex (601); mitochondrial protein-containing complex (109); respiratory chain complex (145); vesicle tethering complex (85); EDS1 disease-resistance complex (4); Sm-like protein family complex (106); nuclear protein-containing complex (917); endoplasmic reticulum protein-containing complex (82); intracellular protein-containing complex (807); enzyme activator complex (7); RQC-trigger complex (1)
Aspect: cellular component
Further genes annotated only to more specific terms: 3205
Evidence codes: IBA biological aspect of ancestor; IDA direct assay; IEA electronic annotation; IMP mutant phenotype; IPI physical interaction

Genes annotated directly (41):
- CDC48 (cell division cycle 48): part of, IDA PMID:30792274
- VPS11 (vacuolar protein sorting 11): part of, IPI with VCL1 PMID:12589039; IPI with ATVPS33 PMID:12589039
- CP12-1 (CP12 domain-containing protein 1): part of, IDA PMID:20399532
- VCL1 (vacuoleless1 (VCL1)): part of, IPI with ATVPS33 PMID:12589039; IPI with VPS11 PMID:12589039
- AT1G51745 (Tudor/PWWP/MBT superfamily protein): part of, IPI with TRB1, AT1G51745, AT2G17410, AT4G32620 PMID:30104406
- ATVPS33 (Sec1/munc18-like (SM) proteins superfamily): part of, IPI with VCL1 PMID:12589039; IPI with VPS11 PMID:12589039
- PMH1 (putative mitochondrial RNA helicase 1): part of, IDA PMID:19960362
- HXK1 (hexokinase 1): part of, IMP PMID:17081979
- FLC (K-box region and MADS-box transcription factor family protein): part of, IDA PMID:16623882
- MSI1 (Transducin/WD40 repeat-like superfamily protein): part of, IPI with MEA, FIE PMID:12970192
- DGS1 (dgd1 suppressor 1): part of, IDA PMID:20181751
- FLU (Tetratricopeptide repeat (TPR)-like superfamily protein): part of, IPI with HEMA1, PGR7 PMID:26794057
- AT5G07950 (uncharacterized protein): is active in, IPI with AT3G49645, AT5G07950, AT5G43822 PMID:40775240
- AT2G17410 (ARID/BRIGHT DNA-binding domain-containing protein): part of, IPI with TRB1, AT1G51745, AT2G17410, AT4G32620 PMID:30104406; IEA
- EDM2 (ENHANCED DOWNY MILDEW 2): part of, IPI with AT1G05970, AT5G11470, EDM2 PMID:28808009
- AT1G05970 (RNA-binding (RRM/RBD/RNP motifs) family protein): part of, IPI with AT1G05970, AT5G11470, EDM2 PMID:28808009
- HSP93-III (Clp ATPase): part of, IDA PMID:21737456; IEA
- BAK1 (BRI1-associated receptor kinase): part of, IPI with SERK1, BAK1, RGLG2 PMID:16473966
- DAL1 (E3 Ubiquitin ligase family protein): part of, IDA PMID:30792274
- CAO (chloroplast signal recognition particle component (CAO)): part of, IMP PMID:20018841
- CCMFN2: part of, IDA PMID:16236729
- ELC (Ubiquitin-conjugating enzyme/RWD-like protein): part of, IDA PMID:17090720
- AT5G43822 (Pentatricopeptide repeat (PPR) superfamily protein): is active in, IPI with AT3G49645, AT5G07950, AT5G43822 PMID:40775240
- TRB1 (telomere repeat binding factor 1): part of, IPI with TRB1, AT1G51745, AT2G17410, AT4G32620 PMID:30104406
- CP12-3 (CP12 domain-containing protein 3): part of, IDA PMID:20399532
- VAB1 (ATPase, V1 complex, subunit B protein): part of, IMP PMID:17081979
- CPSRP54 (chloroplast signal recognition particle 54 kDa subunit): part of, IDA PMID:20018841
- AT4G32620 (Enhancer of polycomb-like transcription factor protein): part of, IPI with TRB1, AT1G51745, AT2G17410, AT4G32620 PMID:30104406
- AT3G49645 (FAD-binding protein): is active in, IPI with AT3G49645, AT5G07950, AT5G43822 PMID:40775240
- ALB3 (63 kDa inner membrane family protein): part of, IMP PMID:20018841
- RPT5B (26S proteasome AAA-ATPase subunit RPT5B): part of, IMP PMID:17081979
- AT5G11470 (bromo-adjacent homology (BAH) domain-containing protein): part of, IPI with AT1G05970, AT5G11470, EDM2 PMID:28808009
- COP8 (Proteasome component (PCI) domain protein): part of, IDA PMID:18467458
- CP12-2 (CP12 domain-containing protein 2): part of, IDA PMID:20399532
- SERK1 (somatic embryogenesis receptor-like kinase 1): part of, IPI with SERK1, BAK1, RGLG2 PMID:16473966
- CCMH (cytochrome c biogenesis protein family): part of, IDA PMID:16236729
- PGR7 (proton gradient regulation 7): part of, IPI with HEMA1, FLU PMID:26794057
- BRI1 (Leucine-rich receptor-like protein kinase family protein): part of, IPI with SERK1, BAK1, RGLG2 PMID:16473966
- AT3G44160 (Outer membrane OMP85 family protein): part of, IDA PMID:30792274
- PMH2 (putative mitochondrial RNA helicase 2): part of, IDA PMID:19960362
- HEMA1 (Glutamyl-tRNA reductase family protein): part of, IPI with FLU, PGR7 PMID:26794057

Genes annotated directly: part of, IEA (14):
ING2, AT2G28230, AT2G03510, AT2G36480, AT1G76510, VIP3, AT5G26710, AT5G61140, AT2G40660, AT2G28020, AT4G09070, AT2G20635, CLPC1, EMB2775

Genes annotated directly: part of, IBA (6):
HSP81-2, HSP90.1, HSP81-3, CR88, Hsp81.4, Hsp89.1
